RBM15 (RNA binding motif protein 15)
Homo sapiens, GTRD 20.06

Method: at least one ChIP-seq meta-cluster of the factor in the promoter, -1000 to +100 bp from the transcription start site

Bound genes (221):
ABHD13, ABL2, AC005180.2, AC027544.2, ACTB, ACTG1, ADAD1, ADARB1, ADGRL1, AHCYP7, AJUBA, AKAP7, AL031275.1, AL135905.1, AL138885.2, AL355816.2, ANKMY1, ANKRD17, ANKRD17-DT, ANXA5, AP000547.3, ARPC5L, ATF3, ATF5, ATOX1,
B3GAT2, BAMBI, BOLA1, CARS2, CCDC162P, CCP110, CD248, CDC25C, CEP95, CHD7, CLCN7, COX11, COXFA4L3, CPSF6, CSNK1D, CST6, CTNNB1, CXCL12, DAGLA, DBNDD1, DDX19B, DDX5, DEUP1, DLEU2, DNAAF11,
DNLZ, DPY19L1, DUSP28, EIF4A2, ENSG00000218313, ENSG00000219700, ENSG00000229947, ENSG00000230690, ENSG00000233396, ENSG00000249249, ENSG00000254727, ENSG00000254733, ENSG00000255198, ENSG00000255513, ENSG00000256632, ENSG00000258101, ENSG00000259461, ENSG00000272931, ENSG00000276100, ENSG00000279346, ENSG00000279368, ENSG00000280096, ENSG00000280717, ESPN, FAHD1,
FAM131B, FAM78A, FBXO34, FBXO34-AS1, FNDC3B, FOS, GIPC1, GPR137, GSE1, GTPBP1, GUSBP5, H1-4, H2AC20, H2AC7, H2BC11, H2BC12, H2BC17, H2BC21, H2BC7, H3-3B, HAS3, HECTD2, HIPK1, HIRA, HIST1H3B,
HNRNPAB, HNRNPH1, HSP90AA1, HUNK, ICMT, IGF2BP3, IL4I1, ING1, INSL3, IPPK, IQGAP1, KCNC1, KDM6A, KLF13, KLF6, LHFPL2, LIG4, LINC01686, LOC105371083, LOC124900206, LOC124907890, LRRC8D, MAN1C1, MAP4K3, MCL1,
MDGA1, MEPCE, MFSD11, MIR1470, MIR17HG, MIR3143, MIR3190, MIR4310, MIR5188, MRPL40, MYLIP, NALT1, NCOA1, NHLRC3, NLRC5, NMD3, NMRK1, NSFL1C, NUBP2, NUP62, OR2B8, OSTF1, PCBP1-AS1, PGAP6, PHF3,
POLE, PPP1R15A, PPP1R26, PRCD, PRDM16-DT, PRDX1, PRKD3, PROSER1, PRPSAP2, PSME4, PTBP1, PTP4A1, PXMP2, RAD17, RFWD3, RIPOR1, RMI2, RNF148, RNU4-2, ROR2, RPL23AP5, RPL3, RPL35, RPS15, RPS2,
SCAMP4, SERPINI2, SLC25A6, SLC9A1, SNHG12, SNHG7, SNORA16A, SNORA78, SNORD43, SOHLH2, SON, SPSB3, SRPRB, SRSF2, SSR4P1, ST7-OT4, STKLD1, SUMO2, TCF3, TENT4B, TICAM2, TLE3, TMEM139, TMPOP2, TP53BP2,
TPI1, TPRN, TPTEP1, TRAK2, TRIM27, TUBB6, UBC, VAV3, VIM, VIM-AS1, VSNL1, WIPI2, WNT2B, WTAP, XBP1, Z93930.2, ZCCHC2, ZCWPW1, ZNF124, ZNF204P, ZPBP2
